Transcription factor: NFE2L1 (NFE2 like bZIP transcription factor 1)
Species: Homo sapiens
Database: ChEA3, ReMap ChIP-seq library
Content: genes near the strongest ChIP-seq peaks of the factor, merged over experiments

Putative targets (1442):
DLGAP1-AS2, RTN4, MIR5188, UBC, ZSCAN31, DLGAP1-AS1, ZKSCAN3, RNU6-927P, MNDA, SLC22A23, YWHAG, LINC02561, RN7SKP249, LINC00520, DNAJA2, RNU7-181P, LINC00243, SCN9A, LINC01585, MIR5194, OR8B8, ZP3, PCBP1, KCNE4, AKIRIN2,
NRDC, ZFAT, LINC02570, KRTAP10-6, KRTAP10-4, MAFG, MILIP, RPS6KC1, RN7SL371P, LINC01258, RN7SL147P, EFHC1, BSPRY, SLC7A11, CYRIB, GRPR, PRRG2, MIR4470, VTRNA1-1, RN7SL697P, VTRNA1-2, RNU6-560P, SIRT7, ASPH, SLC5A11,
NQO2, LINC01011, IL6, LRRN2, RNU1-58P, PKM, RNU6-543P, RNU7-23P, CA8, RAPGEF3, MBNL1, RNU6-213P, SLC10A3, UBL4A, HMOX1, KRTAP10-7, CEP20, HBG1, APOA5, PTRHD1, SULT1A2, TM4SF1, TM4SF1-AS1, CENPO, NSMAF,
GDF15, LAPTM4B, RN7SL334P, CLEC9A, GPD2, HGD, SORT1, SERPINB6, NCOA7-AS1, MIR4713, COA6, SCARB1, OR8B4, IL1R1, SDC3, ABTB2, LINC00563, LINC02186, LINC02185, MIR4309, LINC02323, TTC39A-AS1, CYREN, MACIR, WDR31,
PRKCB, RNA5SP222, CMBL, RN7SL203P, CDC16, RNA5SP309, DRC1, LUZP6, EIF1B, PYCR1, EIF1B-AS1, RN7SKP69, BFSP1, DSTN, RN7SKP186, RN7SL329P, MIR548A2, PMF1, PMF1-BGLAP, MIR3163, LINC02213, BMF-AS1, ENAM, DERA, ZPR1,
SCARNA16, MIR6516, CLEC1B, NINJ2, LAGE3, FTH1, TMCO1, UCK2, GTF2A1, SNORA79, LUCAT1, VTRNA1-3, LINC01714, BEST1, CLEC19A, RN7SL470P, HAUS8, MYO9B, LINC02155, NBPF1, ZEB1, LNX1-AS1, MIR548AR, SNHG20, SEC14L1,
LINC02212, LINC01176, CARINH, MYADML2, TMEM245, SLC2A1, SLC2A1-DT, ADD2, BGLT3, RNU6-223P, MARCHF7, TXNDC2, RNA5SP478, PTAR1, NUMBL, MGAT4B, RN7SL668P, EDARADD, ATP1B1, MIR3189, NOSIP, SMIM28, POLR1E, PARD6B, RNU6-183P,
CLEC12B, ATP6V1C1, SQSTM1, NPAS4, PCYT2, NHSL1, FAM3A, MIR3692, ADGRG7, XXYLT1-AS2, KRTAP10-5, PSMA3, ZBTB38, RAB6B, SLC25A37, RNU1-84P, RN7SL36P, PRR12, ALOX12, ZEB1-AS1, ABCA1, RCCD1, PRC1-AS1, MIR671, ABCC5-AS1,
RNU1-7P, LINC00656, RNU6-396P, FRK, FZD5, SERP1, SELENOT, POPDC3, FBXO30, AKR1C3, SMYD3-IT1, PCBP1-AS1, SH3BP5, PLAAT2, PLAAT4, ZMAT2, TDRD15, ZNF175, LINC01259, RN7SKP151, LINC01818, IRAK3, RNU6-797P, TKT, RNU6-454P,
RNA5SP435, CDK6, FOXK1, KRTAP10-8, RNU6-818P, MIR603, NCOA7, PADI6, GPRIN2, RNU6-1101P, RIPOR2, SSC4D, LINC02543, LINC02442, TMEM273, BCYRN1, MBNL1-AS1, RN7SL200P, BGLAP, HNRNPD, RNU5B-3P, DDR1-DT, POU2F1, RNU6-824P, TIAM2,
LBR, SNORA1B, ESR2, MTPN, C3orf36, LINC02175, TTC23L, MRPL22, LRBA, NOTUM, DDR1, IGLV4-69, LINC01160, CCDC89, CREBZF, BYSL, MED20, LINC01768, ACTR10, RN7SL39P, SULT1A1, ZBTB5, IPO7, FAM89A, TMEM140,
MIR3137, SUB1, CHPF2, TMEM44-AS1, PPP2R2D, SYNJ2-IT1, MIR29B1, MIR29A, LINC00513, MAP4K3, IDH1, IDH1-AS1, PIKFYVE, CTSD, IFITM10, FGD4, MIR1229, OR11G2, POLR1B, H1-0, CENPS-CORT, CENPS, CORT, OR51B4, RNU6-1191P,
RNA5SP449, RN7SL862P, TTC39A, ARHGEF12, EDEM2, RNU6ATAC31P, VASH2, SLC48A1, C19orf84, LIM2, NKG7, CLDND2, ETFB, GEMIN5, PC, MICU1, LINC01732, COPZ2, MIR152, RN7SL563P, RN7SL598P, MIR6855, CENPBD1P, DUSP19, NFE2L1,
HARS1, SCUBE1, LINC01873, GCSH, RNU6-1243P, RNU6-580P, IKBKG, FAM120AOS, ABCA5, CLDN3, ABHD11, RN7SL265P, BICDL3P, HARS2, LINC00607, ELOA-AS1, ELOA, PITHD1, MIR4804, CA12, LINC02568, SENP5, ILRUN, ABCA9, DRC4,
TXNDC17, HINT1, LYRM7, KIAA0753, LRRC25, BMP6, SMARCD3, APOA4, NPB, ATP1A1, GCAT, GAPVD1, MIR4802, FASLG, PAQR6, DBNDD1, PLEKHF1, SLC35A3, RNU6-750P, TMIGD3, GCLM, DHRSX, MIR6073, SLC26A1, LINC01270,
CCDST, NQO1, SPTA1, ANTXR2, RNU6-370P, AMBP, RNU1-62P, RNU6-535P, MIR4766, RNU6-416P, MTMR2, TEX19, SLCO2B1, STAT1, GPI, CLIC2, ME1, IFRD1, NCAPG2, H4C8, SMIM20, MIR4710, LINC02226, LINC00332, FAM120A,
CCR3, RNU6-835P, LINC01269, FECH, RNU5D-1, RDH10-AS1, PIR, SLC34A1, TXN, MIR4664, VDAC2, CLTC, DYNC1LI1, RNA5SP122, ATF7IP2, ARHGAP19, CLCF1, DGAT2L6, ARHGAP19-SLIT1, TRAJ10, LINC01474, GHITM, SEC24C, HNRNPA2B1, CBX3,
GNGT1, HTATIP2, OR4K17, S100A9, RNU4-65P, ACYP1, PRSS23, NUDT12, MIR4522, ZMYND8, HSBP1, PRRC2B, CLPX, CAPN2, MIR7-3HG, RNU6-652P, WSB1, DBF4B, CD84, DUSP21, LINC01010, LINC01081, LINC02135, DCLRE1A, APOC1,
SACK1C-AS1, NAGLU, RN7SKP14, EYA1, ZNF32-AS3, HEPH, LIFR, RNU6ATAC12P, NLRP1, NDUFAF4, SMIM9, NTMT1, TRAPPC8, EXOC1, COX20, BHMT2, TGOLN2, RNF157, SPART-AS1, ABHD4, DLEU1-AS1, LSM10, NHLRC2, ZFYVE1, RNU6-1138P,
EIF6, NORAD, RN7SL487P, MCM5, CARD8-AS1, TAAR9, ENO1, ZNF280D, SACK1H, MIR7-3, ACTB, PRDX1, RAB35, ABCB11, ABCB6, RMI1, KMT2D, SMIM22, SECISBP2L, DLD, RNA5SP231, NEBL, NDUFAB1, TAB3, RNA5SP245,
EMC4, HNRNPK, RNU6-502P, HLA-DMA, DNAJC21, MED13, ASPSCR1, GCLC, SEPTIN12, LRRC58, CARD8, KATNAL1, FHIP2A, RNU6-1151P, RIT1, MIR652, EIF5, TBK1, KPNA5, NEBL-AS1, WHR1, IQANK1, TMEM164, ATP6V0A1, RNA5SP70,
PDCL, FTL, ENO1-AS1, CLECL1, TRAJ11, MIR130A, MYH11, ACYP2, PSME4, SKP1, MIR570, DENND5A, SLC4A1, RTF1, MIR365A, FGD1, DUSP14, SPMAP2L, TEX38, RNU6-807P, TM4SF19, MIR619, BRWD1, SAMD9L, CTSL,
RN7SKP150, GAST, RNU6-445P, TIAL1, FIGLA, BUD13, C12orf43, SGTB, TM4SF19-DYNLT2B, BRD2, HDC, RN7SL494P, NXPE3, SPSB2, TRAJ9, RNA5SP402, RNU6-910P, CANT1, CLDN10, TIGIT, AMBN, SPATA16, IGFL2, ZBED1, MEPE,
OR51G1, ACAP2, RNU6-1186P, LRP8, TRAJ12, PSMD11, RBM39, EPB41, TRBV20OR9-2, TPMT, BAG2, SLC1A5, LRP8-DT, C19orf12, STX3, MGST1, RNU6-22P, CRIP3, IL36R, MMP25, ST7, RNU6-114P, SEL1L3, AXDND1, GSEC,
ZNF32, ZNF32-AS1, ZNF32-AS2, CNOT4, UBL3, SHBG, IDO2, ST3GAL4, TMEM131L, MIR326, UBE2F, RNU5F-4P, H4C9, MIR4999, PIP4P2, CLU, RNU7-41P, LTC4S, MACC1, PIK3CB, TOMM34, LINC01890, SPATS2, KDM1B, RNU6-777P,
OR11H6, TRIB3, MIR4711, RHOF, PDE6H, ARHGEF33, UBE3C, UBE2F-SCLY, ATP13A3-DT, ATXN7L3B, BIN2, ATP13A4, MIR591, TBPL2, OPA1, IFI27L2, PES1, MIR1302-5, RN7SL172P, DYNC1H1, NAV2-AS3, NLN, UAP1L1, ASF1A, KIAA1614,
RN7SL284P, MIR3159, JAM3, MPZ, XPO7, RNU7-48P, DXO, MIR1180, DIDO1, RNU6-665P, RNA5SP75, GALC, HSDL2, RNF216-IT1, EEF1E1-BLOC1S5, PRDX6, TH2LCRR, HTR1F, IFT70A, ALDH1A1, EEF1E1, ARL6IP1, LINC01487, RN7SL234P, MUC13,
EGLN3, COL14A1, TCN2, TBL1XR1-AS1, CTNNAL1, OPLAH, RNY3P11, BORCS7-ASMT, ZSCAN26, CUL4A, ALDH1L1, SNHG4, GID8, ST7-OT4, PRDM9, SAMSN1-AS1, MIR548AS, BORCS7, RNA5SP328, RAB11B, ZNF746, TRAJ13, RN7SL761P, AOAH-IT1, CRADD,
LINC01089, ATXN2L, GPC5-IT1, SOD2, HCG11, HLA-DOB, HM13, SNORA40, RNU6-851P, PATE3, CCN2, LINC01888, SH3GL3, HMBS, NAP1L1, CISD2, AIFM2, MATN2, MIR6796, ZNF143, LINC02049, LYPD6, UBE2D3, RNF24, CHAF1B,
USP7, UCA1, CALCA, DYTN, FXR2, SPTSSA, SETD1B, FAM3D-AS1, ACTR6, MAVS, RNU6ATAC18P, ST7-AS1, RBMS3-AS1, SCFD2, GTF2E2, ZFP36, MIR4432HG, MIR4432, RNU1-32P, NDRG4, PCID2, MSC-AS1, TTC17, MAP3K1, MTNAP1,
MIR103A2, NUP153, DDC-AS1, MIR4499, SRPK2, FDXR, RNU6-304P, H2AC11, UPP1, TTC5, PKNOX1, FBXO9, KRTAP5-9, C1orf53, TYW2, C10orf53, SAFB2, ZNF366, CCDC81, RNU6-823P, BKGD, TFE3, RAB11B-AS1, LINC02068, NEAT1,
SLFN12L, MIR4458, TRAJ14, TBC1D13, ABCC5, ATPAF1, CEP85, SALRNA3, RNU6-645P, SERINC5, RNU7-129P, FLYWCH1, RNA5SP452, H2BC11, WDCP, STK4-DT, ANKRD33, PLS1-AS1, RNU6-227P, ZNF680, CDK19, C2CD2, EFCAB14-AS1, ETFBKMT, RNU4-62P,
NAP1L4, TXNRD1, STK4, TRAJ7, PIGY, MIR6846, LINC02474, FKBP1B, LINC01925, RNU6-1086P, ABCC9, OR4F15, RDUR, RN7SL311P, LINC02509, LINC00677, PRELID3A, ING2, KCNK1, RNU6-528P, SNORD3H, RNA5SP354, MMP20, RNASE10, MIR6835,
PIK3C3, SMG7-AS1, LINC00572, LINC02086, RBM26-AS1, RNU4-27P, SMG7, APOO, CXorf58, OTOP3, PRR23B, LDHA, ANTXR1, RAB14, BDNF, ZNF280C, TRIM69, SPATA7, RNU7-56P, RNU6-586P, OVAAL, RBM26, MIR199A1, GPX4, LINC01124,
ATF5, LITAF, GJB5, POLR2E, DYNLRB2, NAA16, TNFAIP2, PLD1, CUEDC1, MIR1304, TAPT1, CHRM5, MIR6741, RNU6-53P, BRWD1-AS1, SHANK2-AS2, PROC, HSF5, RN7SL66P, TRIM36, SAFB, PIP4P1, OSGEP, APEX1, PNP,
BCL2L13, PATJ, SAPCD2, ATP6V1E1, SNORA18, PSMD9, SLC12A8, SLC25A21-AS1, DELE1, CDK5R2, CHMP1B-AS1, PRDM13, NUDT4, SCMH1, IL18, ZNF184, RNA5SP145, TSPAN15, SLC4A5, RIMKLA, FBL, ALDH1A2, ARHGAP35, PPT1, TMEM255A,
FBXO7, GK2, ASIP, SMIM29, SNORA74D, MIR324, SNORD5, GPR132, STUM, GPR150, XPO5, RNA5SP67, ZC2HC1C, KRT3, RNU7-79P, NUDT19, POLH, TRPC3, MAGOHB, HCG14, HSPA13, LINC02455, CALCOCO2, RN7SL577P, LINC01516,
LINC02286, SP5, PCDHB3, TAPT1-AS1, HSPB3, IL4I1, RNU6-696P, MTMR9, SRBD1, ITPRIPL2, PRCC, CABP2, RN7SKP199, FAM171A1, HBG2, HBE1, SETMAR, MEIKIN, MIR3649, TRAJ6, CTSZ, CREG1, HSPA5, SPAST, AADACL2-AS1,
USH1G, FADS6, OTOP2, ATP6V1B2, RNU6-315P, NUP62, TRAJ16, GBP7, SLC25A17, RSPH6A, FBXL2, RNU1-105P, MIR548F1, PART1, MIB2, FAM174B, G6PD, BPIFC, HSPA1B, MIF, SLC25A21, HDHD3, NXF3, RIC8B, TM2D3,
NT5C2, C6orf132, F2RL2, LIPC-AS1, SNORA28, IKBKE, LINC00427, SNORA8, CX3CR1, OR9Q2, RNU6-240P, SAMMSON, TNFRSF1A, SNRPD2, SNORA14A, CH25H, QPCTL, PYURF, NRBF2, UBR2, TOPAZ1, LINC01992, R3HCC1, KCNMB4, CHMP1B,
FAM177A1, MIR4427, RNF213, CHML, TAX1BP1, RNA5SP60, KLHL20, TTC8, ALOX12-AS1, SNORA1, RNU6-522P, FAM3D, FKBP15, MIR4524B, TFEC, SVBP, MIR4530, RNU6-1025P, COX7C, RNASEK, GAB2, GART, SON, MIR6501, MAP10,
BRWD1-AS2, ITGAM, RN7SL828P, ERMAP, INTS8, NTAN1, HBD, SLC31A1, CUTC, HVCN1, RNU6-932P, ADGRD1-AS1, MNMIP1, DHCR24, UBQLN2, WWC3-AS1, HECTD2, SMIM43, SKAP1-AS1, ERMP1, DVL2, LINC01485, NCOR2, AFAP1-AS1, TRAJ5,
TTYH2, LEFTY1, LINC02069, OSER1, CLP1, RCE1, LRFN4, TPST1, MIR6843, IDUA, RNU6-757P, LHFPL4, SACK1C, CAPRIN1, E2F2, SNORD6, TFG, FADS1, RNASEK-C17orf49, IRF2BP2, UBE2O, RNA5SP203, CARD6, DGKQ, PYCR2,
OSER1-DT, RPS6KA3, GPR22, LINC00963, MIR548D2, LINC02015, CFAP90, RNU6-282P, MIR4458HG, PLEK, RNU6-1018P, ADAM18, LEP, SQOR, TOP3B, BDKRB1, AANAT, MIR1273C, RNA5SP120, MIR193B, RNU6-314P, RNA5SP239, SDHC, TBC1D2, CLCA1,
TUBB1, HSPA1A, KCNE3, MIR877, UTP11, OR51G2, RN7SL79P, NANS, CEACAM18, RN7SL222P, TMEM116, TMEM135, MTRR, PTTG1IP, DNPEP, TMEM156, RN7SKP123, GLUL, LINC00942, RNU6-663P, GTF2H1, SNORA32, ERP29, TRAJ17, LINC00189,
MAP2K2, SFT2D2, HPS5, DCAF6, IL4, RNU6-1318P, SLC71A1, ALPK2, RNU6-32P, PTCSC3, COL4A2-AS2, STXBP6, LINC02577, HSPA1L, GSTM5, MYOZ2, RNU6ATAC23P, RNU2-11P, CPPED1, RESP18, NDUFAF1, RNA5SP442, RN7SKP193, RNA5SP493, RAG2,
EDEM1, YPEL4, SDR9C7, SNORA74A, CNR2, BCAS3, SPSB1, SNORA25, RSBN1, DIP2A, DIP2A-IT1, FIGNL1, HYAL4, USP35, FAM53A, SCLY, KCTD21, RNU6-526P, CCDC181, DCP1A, NDRG1, MIR4527, HECW1, RNU6-623P, FAM131B,
MORC3, OCIAD2, RN7SL464P, LIN7B, FNDC7, BACH1, KMT5B, AIM2, CADM3, RNU4-59P, AGO4, H2AX, KCNMA1-AS2, FGF6, SLC16A4, TGFBI, TMPRSS5, FIBCD1, RN7SL811P, CFAP95-DT, EPHX1, MMP24OS, OXA1L, VCF1, FBXO15,
EPCAM, HMGA1, KCNAB2, CFAP95, TEX12, CALM1, APOE, SLC25A43, NEK1, ST6GALNAC1, CLCN3, PEX6, LINC01973, MAP2K5, MT1HL1, MIR4738, LINC02304, PFDN1, EEFSEC, ZC3HAV1, CYB5R4, OR1S2, CSTB, RNA5SP46, HAT1,
DLEU1, RN7SL391P, FPR3, UNK, ZFYVE16, UBXN2B, DCC, CDYL, VAC14-AS1, PLXNA2, RNU6-1020P, TRAJ18, CNGA2, MIR4669, XXYLT1-AS1, RN7SL648P, CLDN4, C10orf62, GRK7, PACRG-AS1, MIR378F, DOK2, FAH, UTRN, TRAJ4,
ATP8A2, MPC2, TLCD5, LRRFIP2, PCYT1A, DENND5B, C1orf116, EIF2AK4, PRR5, MAP3K8, IER3IP1, KIF2C, CLCN6, TIMM21, TEAD1, RUVBL1, DLG4, STX1A, AHI1, RNU6-718P, OR2V1, MIR4778, RNASE11, ZC3HAV1L, AHI1-DT,
SNORD121B, NKAIN4, SERPINC1, ATP13A3, MIR595, MIR6133, LRP1, TRAJ19, OR4F6, MIR4751, ARFGAP1, UGT1A6, EARS2, UBFD1, FLNB-AS1, EMSY, TMEM150B, CYTIP, CCNT2-AS1, LINC01611, RN7SL268P, VSIG10L, PLCL1, LACTB, LINC01331,
ETFA, KLHL4, YEATS2, OR4N5, TTLL6, IYD, C2CD3, HLA-F-AS1, RN7SL124P, RNF7, LINC02367, NPHP4, CSTPP1, SPARCL1, RPTN, NUF2, RN7SL864P, NPRL3, GPR65, PPP1R26-AS1, PPME1, ZNF804A, RNA5SP267, SULT2A1, ARHGDIB,
PLEKHG2, GJB4, SLC25A44, MINDY1, ARHGAP28, PRUNE1, MX2, CFAP70, TOR4A, HCLS1, DUSP4, MIR4289, CIDEC, METTL27, BAX, NLRX1, MPO, EXOC7, ATP6AP2, NUP37, INTS1, LINC02100, CCNT2, RHEBL1, CNOT7,
MIR548L, PARPBP, CLDN10-AS1, PSAP, H3-3B, CCDC185, MTHFR, ZNF343, RN7SL153P, TRAJ3, RNA5SP48, HDDC3, MIR193BHG, REELD1, TRBV21OR9-2, RN7SL627P, RNU6-1274P, TICAM1, UEVLD, DONSON, PGLYRP4, LINC02217, RN7SL795P, RNU5F-1, VPS37A,
LINC01498, UBQLN3, TRAJ20, TNK2, ANKRD45, MIR4783, USP40, CEP290, RNU6-1114P, NOL4L-DT, MSS51, RNU6ATAC27P, DHX57, MORN2, TMTC3, EPB42, PCIF1, H1-2, CCDC54, TAL1, NHERF4, TADA2B, DET1, LINC00824, FASTKD3,
RNU4-92P, DAD1, RNU6-1321P, ZNRF1, PTDSS1, RNU6-444P, SNORA80E, LINC01806, FNDC10, MIR6769B, CES3, UCA1-AS1, SNORD121A, PRPSAP2, MIR378G, ZNF774, MTERF3, PFKFB2, IER5L, DIPK1A, PSMC4, IRX6, STK17A, PRAG1, IL17RA,
LINC00862, HCG9, VPS13D, LAMB1, MAP3K7, LINC01019, OR11H7, FRMD6-AS2, TRAJ2, CCER1, SERPINB9, RNU6-761P, C18orf32, RNF114, UBE2S, SERPINA3, BACC1
